Transcription factor: PRDM9 (PR/SET domain 9)
Species: Homo sapiens
Database: ChEA3 tissue library, cervix
Content: genes co-expressed with the factor in samples of this tissue

Co-expressed genes (300):
AKR1B10P2 SETP5 DPRXP4 AC010492.2 GUCA2A RP3-525L6.2 MRPS33P2 LRRIQ4 ABC7-481722F1.1 RP11-163O19.10 RP11-665E10.1 ELOCP14 ELOCP7 RPL17P3 PPP1R2C NDUFA5P12 HLA-DRB8 MRPS21P1 BOLA2P1 RP11-1099M24.7 AQP7P2 CCL17 PDCD5P1 NACAP7 NRBF2P3
SLC25A5P2 REG1A SLC17A4 AQP8 SNRPD2P1 RPS17P2 NRBF2P4 ERC2 GPA33 TLDC2 PKD2L1 HTR1DP1 RPL12P25 ST13P18 RP5-966M1.7 HMGCS2 ACTN2 RP13-228J13.6 RP11-709A23.2 IL2 TLK2P1 APOA4 C3orf49 RPL5P4 RP11-397E7.4
TAGLN2P1 RP11-162G10.1 MTND4LP30 TH RP11-621K7.1 LAIR2 HEPACAM2 ZMAT1 RP11-432B6.3 PDCD6IPP1 RP11-635N19.2 CTD-2015H6.2 ACADL IL22 RP11-462B18.1 RPS26P35 PTPRN2 RP11-435F13.2 DTHD1 APOOL TBC1D3I TMPRSS13 PCDH15 CAPN8 ADGRG5
RP11-476B13.2 TNFRSF10C PMS2P9 HMGB1P24 FABP1 HNRNPCP1 CCDC197 EEF1A1P8 TBX21 HS3ST1 TMEM255A APOBR CRIPTO3 SULT1C4 TRBC1 TMEM121B REG4 SLC25A41 IGHVII-20-3 PRRG3 HSP90AA5P ADAM1B RPL15P18 IGSF11 RP11-364M6.1
TIGIT ZNF812P DMBT1L1 AOC1 RP5-1056L3.3 S100A7A ADORA2A RP11-305M3.2 CXCR2P1 XAGE1B CA1 TMPPE RP11-687F6.4 TASP1 RP11-99A14.1 HSPB9 NAP1L6P GPR171 ASB4 RP4-597J3.1 FASLG ZNF222 MTND6P9 TMEM216 IQCF1
ISCA1P1 RP11-340I6.6 ZNF815P AC008565.1 RPL19P11 SLC9A7P1 MLANA NCALD RP11-9D8.1 IL17A RP11-157K17.5 ABCD2 RP3-476K8.4 RP11-536C10.1 GPM6A RPL7P31 RPF2P1 C1QTNF2 CD300LG RPL15P2 PLAAT3 RPS5P2 GZMA RP11-69L16.5 ISLR2
RP11-615I16.1 CD1A RPL23AP48 RP4-706A16.3 RPS24P13 FGF22 LPAR5 CA6 XKR6 RP11-475C16.1 CXCR6 RPL21P127 CTB-47B8.1 CCDC126 RPS15AP40 HTR3B RD3 RPS6P25 HTN3 FSBP RP11-608O8.2 CTD-2301A4.3 RP11-229M1.2 CTC-484M2.1 ACER1
RPL21P112 ITIH4 SYNJ1 C11orf71 CYP2R1 SLAMF6 AC110926.4 RPL21P18 CCDC159 AC009950.1 KIF9 SPRR2D RP11-526A4.1 SV2C RP11-45P15.2 RPL36AP13 RP11-120B7.1 EML5 UBD SPRTN SIRPG RP11-140L24.3 PLCD1 RPL34P27 CYP3A43
CTC-498M16.3 FAM227B EIF2S2P5 ICOS FABP4 GALNT13 CHRM5 PCDHGA1 RP11-694O4.1 PABPC1P11 ITM2A BATF3 SLC7A9 CTC-398G3.2 FUT6 RPL23AP43 RP13-130D24.1 TMEM163 RPS17P5 CHST9 NCF1 GGTA1P SIGLEC11 ACYP1 NME7
TMIGD3 ZNF366 RP11-466F5.6 RP11-631M6.2 CSMD3 TLR5 SLITRK2 SNRNP27 AC092570.3 IL40 CHIT1 DNAJC28 CHRNA6 CTD-2206N4.4 MAS1 RP11-134K1.2 MIER3 CNPY1 SLIRP-OT1 GRAMD2A MTCO1P14 HMGN2P46 JCHAIN RP11-106M7.4 OSCP1
ZNF273 ST3GAL6 PIWIL2 PRPSAP1 DNM3 SYNPO2L CPXM2 CD1B HLA-DOB ZNF233 VSTM1 CEACAM8 RP11-157G21.2 RP11-315D16.2 RP11-215A21.2 ANKRD30BP2 GS1-124K5.2 GMFB DKK2 RP11-235E17.2 GSAP SLC36A4 ITGA10 ORM1 CSF2
CYP2E1 AC019181.3 RP11-153I24.5 EVI5 SIGLEC14 RPS27AP2 CARD17P FBXL8 MPPED2 FBXW12 RP11-175B9.3 BLOC1S2 ILDR2 ZNF880 EXOC3L2 RP11-14C10.2 RP11-80H18.3 RP11-492D6.3 NFAM1 TMEM143 AC016712.1 WDR5B CIROZ TESPA1 FAM3B
